AIDS-Related Complex
Homo sapiens, Rat Genome Database disease ontology annotations

A prodromal phase of infection with the human immunodeficiency virus (HIV). Laboratory criteria separating AIDS-related complex (ARC) from AIDS include elevated or hyperactive B-cell humoral immune responses, compared to depressed or normal antibody reactivity in AIDS; follicular or mixed hyperplasia in ARC lymph nodes, leading to lymphocyte degeneration and depletion more typical of AIDS; evolving succession of histopathological lesions such as localization of Kaposi's sarcoma, signaling the transition to the full-blown AIDS.

Identifier: DOID:9003393
Synonyms: ARC; Lymphadenopathy Syndrome
Parent terms: is a acquired immunodeficiency syndrome
Evidence codes: IEP expression pattern

Genes annotated directly (1):
- KLRK1 (killer cell lectin like receptor K1): treatment, IEP PMID:23018378
